Organism: Homo sapiens
Source: miEAA, miRWalk Pathways mature

microRNAs (132):
- hsa-miR-133a-3p
- hsa-miR-378a-3p
- hsa-miR-106b-5p
- hsa-miR-101-3p
- hsa-miR-302a-3p
- hsa-miR-20b-5p
- hsa-miR-423-3p
- hsa-miR-374b-5p
- hsa-miR-373-3p
- hsa-miR-181b-5p
- hsa-miR-320a-3p
- hsa-miR-324-3p
- hsa-miR-196a-5p
- hsa-miR-9-5p
- hsa-miR-218-5p
- hsa-miR-146a-5p
- hsa-miR-23a-3p
- hsa-miR-146b-5p
- hsa-miR-374a-5p
- hsa-miR-15a-5p
- hsa-miR-1226-3p
- hsa-miR-19b-3p
- hsa-miR-19a-3p
- hsa-miR-204-5p
- hsa-miR-139-5p
- hsa-miR-16-5p
- hsa-miR-148a-3p
- hsa-miR-221-3p
- hsa-miR-330-5p
- hsa-miR-10a-5p
- hsa-let-7i-5p
- hsa-miR-149-5p
- hsa-miR-203a-3p
- hsa-miR-150-5p
- hsa-miR-542-3p
- hsa-miR-199a-3p
- hsa-miR-128-3p
- hsa-miR-185-5p
- hsa-miR-183-5p
- hsa-miR-421
- hsa-miR-210-3p
- hsa-miR-1229-3p
- hsa-miR-155-5p
- hsa-miR-29c-3p
- hsa-miR-744-5p
- hsa-miR-331-3p
- hsa-let-7b-5p
- hsa-miR-25-3p
- hsa-miR-484
- hsa-miR-30c-5p
- hsa-miR-143-3p
- hsa-miR-483-5p
- hsa-miR-769-5p
- hsa-miR-92b-3p
- hsa-miR-138-5p
- hsa-miR-489-3p
- hsa-miR-193b-3p
- hsa-miR-376a-3p
- hsa-miR-200b-3p
- hsa-miR-26b-5p
- hsa-miR-93-5p
- hsa-miR-296-3p
- hsa-miR-152-3p
- hsa-miR-1301-3p
- hsa-miR-93-3p
- hsa-miR-33a-5p
- hsa-miR-125b-5p
- hsa-miR-708-5p
- hsa-miR-148b-3p
- hsa-miR-92a-3p
- hsa-miR-324-5p
- hsa-miR-122-5p
- hsa-miR-181a-5p
- hsa-miR-30a-5p
- hsa-miR-186-5p
- hsa-miR-30e-5p
- hsa-miR-192-5p
- hsa-miR-194-5p
- hsa-miR-7-5p
- hsa-miR-140-5p
- hsa-miR-425-5p
- hsa-miR-17-5p
- hsa-miR-145-5p
- hsa-miR-302b-3p
- hsa-miR-28-5p
- hsa-miR-429
- hsa-miR-181d-5p
- hsa-miR-130b-5p
- hsa-miR-423-5p
- hsa-miR-96-5p
- hsa-miR-20a-5p
- hsa-miR-195-5p
- hsa-miR-141-3p
- hsa-miR-126-3p
- hsa-miR-15b-5p
- hsa-miR-223-3p
- hsa-miR-217-5p
- hsa-miR-132-3p
- hsa-miR-193a-5p
- hsa-miR-1-3p
- hsa-miR-451a
- hsa-miR-182-5p
- hsa-miR-34a-5p
- hsa-miR-30a-3p
- hsa-miR-320b
- hsa-miR-29a-3p
- hsa-miR-98-5p
- hsa-miR-302d-3p
- hsa-miR-149-3p
- hsa-let-7e-5p
- hsa-miR-766-3p
- hsa-miR-30e-3p
- hsa-miR-24-3p
- hsa-miR-151a-3p
- hsa-miR-29b-3p
- hsa-miR-335-5p
- hsa-miR-215-5p
- hsa-miR-200a-3p
- hsa-let-7a-5p
- hsa-miR-222-3p
- hsa-miR-199a-5p
- hsa-miR-10b-5p
- hsa-miR-100-5p
- hsa-miR-124-3p
- hsa-miR-30b-5p
- hsa-miR-337-3p
- hsa-miR-433-3p
- hsa-miR-302c-3p
- hsa-miR-21-5p
- hsa-miR-23b-3p
- hsa-miR-200c-3p
- hsa-miR-615-3p

microRNA set: WP395 IL 4 signaling pathway
